positive regulation of Schwann cell migration (GO:1900149)
Rattus norvegicus, miEAA, GO Annotations mature

microRNAs (2):
- rno-miR-221-3p
- rno-miR-222-3p
